Organism: Homo sapiens
Source: Enrichr
Each entry lists experimentally supported targets of a microRNA.

## hsa-miR-3181
Genes: KLHDC3, ADGRG3, NFIC, VPREB1, ATP5F1E, FAM3C, PHACTR3

## hsa-miR-4440
Genes: PTBP1, NR6A1, DDX3X, KMT2B, AKT1S1, PHF7

## hsa-miR-6506-3p
Genes: ZNF829, HMGCS1, WDR75, SSR1, CSTF1, TERF1, PCMTD2, PRRC2B

## hsa-miR-6774-3p
Genes: YARS1, GIPC1, KDM2B, CCPG1, DCTN4, TOR4A, MRO, ARHGAP35

## hsa-miR-4485-3p
Genes: TDRKH, RAP2B, CLIP1, MTMR12, GPR37L1, CLPTM1, UBE2K, DUSP8

## hsa-miR-6814-3p
Genes: SKI, ZNF91, CEBPD, KDSR, DPF3, LINC00598, WNT4

## hsa-miR-6761-3p
Genes: ARL5C, NOTCH1, NFIX, POFUT2, TPM1, RNF40, VWA5A

## hsa-miR-4754
Genes: MAP3K3, LINC01551, SEMA3E, KANSL3, ARMCX6, GPR157, ENO4, ATP6V0A2

## hsa-miR-4664-3p
Genes: UTP15, DUSP22, SUMO2, PRSS8, FANCA, CASTOR2, KANSL1, SACK1C

## hsa-miR-5188
Genes: NEURL1B, KSR2, RWDD2A, JMY, MICAL2, WASF2, STX11

## hsa-miR-6825-3p
Genes: KIAA0513, AKIRIN1, ATP6V1E1, KCNE4, TPM1, RTL8A, ZNF268, ERGIC1

## hsa-miR-4750-5p
Genes: MGAM, MARVELD1, POLR2J3, VPREB1, FAM3C, MELTF, UPK3BL1, RNF20

## hsa-miR-1274a
Genes: ARPC1A, CTC1, GPAM, C1QBP, PBX4, FOXO4, MYH10, RPS23

## hsa-miR-3677-3p
Genes: SEPTIN9, ANKRD33B, ARHGDIA, RAB5C, PODXL, AKT1S1, TET3, VAMP1

## hsa-miR-1973
Genes: ALS2CL, SLC48A1, GINS4, MTFR1L, SMCR8, SSH3

## hsa-miR-337-5p
Genes: RAP2B, CLIP1, MDH2, UBE2K, MEX3D, HOXB7, NCK2

## hsa-miR-4757-3p
Genes: SLX4IP, CTC1, OSBPL3, AKT1, LINC02872, MTFR1L, HIF1AN, CIAO1

## hsa-miR-3676-3p
Genes: DYNC1LI2, PIAS4, CTC1, USP7, DAG1, PGD

## hsa-miR-4670-5p
Genes: GREM2, SCUBE3, TFRC, PDPK1, KRR1, TASL, GRIN2D, ELK4


Collection: miRTarBase 2017
